# catecholaminergic polymorphic ventricular tachycardia 2

Organism: Xenopus tropicalis
Source: Alliance of Genome Resources disease annotations
Evidence codes: IEA electronic annotation

A catecholaminergic polymorphic ventricular tachycardia that is characterized by autosomal recessive inheritance and has material basis in homozygous or compound heterozygous mutation in the CASQ2 gene on chromosome 1p13.

Associated genes (1):
- casq2 (calsequestrin 2): implicated via orthology, IEA based on CASQ2 (Hsa), Casq2 (Mmu)

Identifier: DOID:0060676
Synonyms: CPVT2; CVPT2; ventricular tachycardia, stress-induced polymorphic 2; VTSIP2
Parent terms: is a catecholaminergic polymorphic ventricular tachycardia
